laminin-8 complex
Homo sapiens, Enrichr library Jensen COMPARTMENTS

Set type: proteins located in a subcellular compartment
Resource: http://compartments.jensenlab.org/

Genes (29):
- ATR (ATR checkpoint kinase)
- CD163 (CD163 molecule)
- CD34 (CD34 molecule)
- CD38 (CD38 molecule)
- COL4A5 (collagen type IV alpha 5 chain)
- CTSF (cathepsin F)
- DAG1 (dystroglycan 1)
- ENO1 (enolase 1)
- FBLN1 (fibulin 1)
- FBLN2 (fibulin 2)
- FBN1 (fibrillin 1)
- GPC1 (glypican 1)
- HSA-MIR-124-5P
- ITGA3 (integrin subunit alpha 3)
- ITGA6 (integrin subunit alpha 6)
- ITGB1 (integrin subunit beta 1)
- KRT5 (keratin 5)
- KRT8 (keratin 8)
- LAMB1 (laminin subunit beta 1)
- MMP3 (matrix metallopeptidase 3)
- NID1 (nidogen 1)
- NID2 (nidogen 2)
- SDC2 (syndecan 2)
- SDC4 (syndecan 4)
- SHH (sonic hedgehog signaling molecule)
- SLN (sarcolipin)
- SPARC (secreted protein acidic and cysteine rich)
- TIMP3 (TIMP metallopeptidase inhibitor 3)
- TNC (tenascin C)
